# regulation of vesicle fusion

Organism: Arabidopsis thaliana
Source: Gene Ontology annotations
Aspect: biological process
Evidence codes: IEA electronic annotation; IMP mutant phenotype

Any process that modulates the frequency, rate or extent of vesicle fusion.

Genes annotated directly (2):
- ATMIN7 (HOPM interactor 7): involved in, IMP PMID:23737757
- VPS45 (vacuolar protein sorting 45): involved in, IMP PMID:19251905; IMP PMID:23737757; IEA

Identifier: GO:0031338
Parent terms: is a regulation of organelle organization; is a regulation of vesicle-mediated transport
Regulates: regulates vesicle fusion
